Organism: Homo sapiens
Source: DGIdb

Targets (4):
- GABRA1 (gamma-aminobutyric acid type A receptor subunit alpha1): modulator; GuideToPharmacology
- GABRA2 (gamma-aminobutyric acid type A receptor subunit alpha2): modulator; GuideToPharmacology
- GABRA3 (gamma-aminobutyric acid type A receptor subunit alpha3): modulator; GuideToPharmacology
- GABRA5 (gamma-aminobutyric acid type A receptor subunit alpha5): modulator; GuideToPharmacology

Compound: TPA023
